GO term: mitochondrial translational termination
Species: Canis lupus familiaris
Database: Gene Ontology annotations
Description: The process resulting in the release of a polypeptide chain from the ribosome in a mitochondrion, usually in response to a termination codon (note that mitochondria use variants of the universal genetic code that differ between different taxa).
Identifier: GO:0070126
Synonyms: mitochondrial translation termination
Parent terms: is a translational termination; part of mitochondrial translation
Aspect: biological process
Evidence codes: IBA biological aspect of ancestor; IEA electronic annotation

Genes annotated directly (4):
- MRPL58 (mitochondrial ribosomal protein L58): involved in, IBA; IEA
- A0A8I3NNB4: involved in, IBA
- MTRF1 (mitochondrial translation release factor 1): involved in, IEA
- MTRF1L (mitochondrial translation release factor 1 like): involved in, IBA; IEA
